Gene group: L-lactate dehydrogenase family
Species: Homo sapiens
Database: HGNC gene groups
Description: L-lactate dehydrogenase (LDH, EC1.1.1.27) is a key enzyme that catalyzes the interconversion of L-lactate and pyruvate with nicotinamide adenine dinucleotide (NAD+) as a coenzyme. This enzyme exists in a tetrameric form by combination of M (muscle, LDHA) and H (heart, LDHB) subunits in various proportions in different somatic tissues. There are five major tetrameric LDH complexes consisting of LDHA and/or LDHB subunits. Expression of LDHC, LDHAL6A and the intronless gene LDHAL6B is restricted to testes where they may play a role in spermatogenesis. References: PMID:18351441, PMID:24029012.
Identifier: HGNC group 3496
Parent terms: subgroup of Lactate dehydrogenases (LDH)

Members (7):
- LDHA (lactate dehydrogenase A)
- LDHAL6A (lactate dehydrogenase A like 6A)
- LDHAL6B (lactate dehydrogenase A like 6B)
- LDHAL6CP (lactate dehydrogenase A like 6C, pseudogene)
- LDHAL6DP (lactate dehydrogenase A like 6D, pseudogene)
- LDHB (lactate dehydrogenase B)
- LDHC (lactate dehydrogenase C)
